Pathway: acute intermittent porphyria pathway
Species: Homo sapiens
Database: Rat Genome Database Pathway Ontology annotations
Description: A rather common autosomal dominant porphyria resulting from defects in hydroxymethybilane synthase in the heme biosynthetic pathway.
Identifier: PW:0002017
Synonyms: acute intermittent porphyria disease pathway
Parent terms: is a hepatic porphyria pathway
Evidence codes: EXP inferred from experiment

Genes annotated directly: EXP from SMPDB (15):
ALAD ALAS1 BLVRA COX10 COX15 CPOX FECH FTMT GUSB HMBS HMOX1 PPOX UGT2B11 UROD UROS
